Set: layer 5 of PrS
Species: Mus musculus
Database: Enrichr library Allen Brain Atlas
Set type: genes expressed above or below the brain average in a brain structure
Resource: http://www.brain-map.org/

Up-regulated or higher (301):
Tle1, Tle3, Adnp, Spint1, Trdmt1, Rell1, Pde3b, Cdc25c, Alox12b, Tshz2, Palld, Dkk3, Kcnmb2, Derl2, Cel, Fgf17, E2f8, Plxna3, Nt5dc3, Hs6st3, Ptges3l, Hkdc1, Il18r1, Sulf2, Atp9b,
Gtf2h5, Sp110, Pou4f2, Ldb2, Slc25a47, Dcaf4, Rai2, Cplx3, Antxr1, Lct, Tmem236, Epha7, Rras2, Gzf1, Mis18bp1, Thrb, Lcor, Prrt4, Khdrbs3, Llph, Chl1, Casz1, Satb1, Ugt1a1, Bmper,
Mphosph6, Papln, Bhlhe40, Slc2a2, Trim65, Rem1, Pygb, Igfbp4, Sinhcaf, Atf7, Rnf4, Gale, Pgm2, Rapgef5, Cdh20, Atp7a, Sall1, Ptpru, Pla2g3, Msr1, Mrgprx1, Snrnp200, Cdh9, Rai14, Nfix,
Fgf21, Arap2, Zbtb8a, Dok5, C21ORF91, Rag1, Hnrnpk, Tle4, Dhrs1, Lipm, Dsg2, Nr3c1, Ebf4, Ddit4l, Batf3, Atp8b3, Pirt, Mfsd2b, Myo3a, Zfpm2, Zfp28, Barx1, Adgra1, Tst, Bcl6,
Tmem219, Slit3, Cdh8, Il1f10, B4galt3, Ap4e1, Dsc3, Fyb2, Ndst3, Slc11a1, Ern2, Tmem82, Xrcc3, Lipk, Chrna5, Creb5, Tmem44, C2cd4c, Fgd5, Etv5, Zbtb16, Hsd11b2, Ndst4, Fen1, Il1r1,
Sash1, Mrpl1, Snx25, Nrk, Pdlim5, Echdc2, Zbtb33, Nemp2, Trmt9b, Dgkg, Angptl1, Pole4, Shisa5, Syce2, Itga5, Chrd, Serpini1, Trim59, Nrp1, Fn1, Or10a2, Icam1, Zfp260, Gpc4, Fam131a,
Trpc4, Lrrtm4, ACSM2A, C17ORF89, Pkhd1l1, Gps2, Loxl4, Mageh1, Tnfaip8l3, Sobp, Dsc2, Lxn, Sntb1, Rspo2, Ston1, Itpka, Capn13, Ust, Ier5, Osmr, Slc35h1, Iqgap2, Glis3, Fosl2, Rgn,
Sstr4, Nnmt, Gpd2, Elfn1, Tcf4, Gpr161, Hlf, Tmeff1, C1ORF106, Cntnap4, Il9r, Twf2, Ankrd1, Neurod6, Wnt5b, Nr4a2, Mtmr1, Tekt5, Gpr33, Plpp6, Pabpc5, Snx11, Cc2d1b, Ctsw, Dtnbp1,
Mical2, Dtwd1, Pou5f2, CYP2F1, Slamf1, Cuzd1, F2r, Hcn1, Orc1, SLCO1A2, Rab38, Pdcd1lg2, Setd4, Mgam, Fezf2, Galnt7, Cblb, OR11L1, Lyg1, Krt36, Elovl7, Stt3b, Ica1, Zc4h2, Unc5c,
Nr3c2, Usp36, Bpifa2, Gsc, Spib, Cyb561, Hsd3b7, Rnft2, Ei24, Stac2, Epha4, Tox, Fyco1, Rxrg, Pdlim1, Myadm, Cacng8, Gkn2, Pamr1, Zmat4, Nr4a1, Tmem200a, Kcng3, Bpifb2, Pgghg,
B3galt2, Mtnr1b, Gpr82, Triap1, Nts, Cds1, Pus7l, Thbs4, Trpa1, Mipol1, Prrg4, Entrep2, Pcsk5, Cysltr2, Vsig2, Thbs1, Brd9, St6galnac3, Rxfp1, Il13ra2, Plekha2, Net1, Slc8a1, Id3, Smyd5,
Prss12, C1qb, Tnfsf15, Tspan9, Apcs, Parvg, Epha6, Rgs12, Ppid, Or1n2, Kcnd1, Top2b, Adamts6, Msrb2, Mcm6, Hic1, Gdf7, Cbr3, C17ORF67, Rpl22, Grp, Lipn, Gabra2, Trib2, Mrm2,
Ccn3

Down-regulated or lower (300):
Abcc12 Acaca Acacb Actl6a Actr5 Acvr2b Adamts19 Adgrf5 Adhfe1 Agps Agrn Aida Akr1b10 Akr1d1 Alkbh1 Alkbh3 Alppl2 Ankfn1 Ankrd2 Ankrd6 Ano10 Anxa13 Arhgef40 Arl10 Arrdc2
Arvcf Asf1b Atg9b Atp11a Aurkb Avpr2 Bbox1 Bcl2 Bcl3 Birc5 Bmx C10ORF88 C15ORF27 C16ORF54 C17ORF74 C17ORF80 C19ORF24 C1ORF86 C20ORF141 C22ORF23 Card9 Cbln4 Ccdc54 Ccl1 Ccl11
Ccndbp1 Ccne2 Cd5l Cdc14a Cdc42bpg Cdkal1 Cdr2 Chodl Cib2 Cimap1d Clcc1 Cntln Col15a1 Col2a1 Col9a1 Creb3l1 Crppa Crybg2 Cst8 Ctdp1 Cxcl3 Cyb5d1 CYP2C18 Dach2 Dcaf10
Dennd2c Derl3 Dgcr2 Dhrs13 Dnajc1 Dnajc25 DYNLT1 Ece2 Eif2ak1 Eif2b3 Eif3f Elf3 Epo Fads3 Fam170b Fat1 Fcf1 Fggy Fmnl3 Fosl1 Fut4 Gabrq Galr1 Gimap4 Gja8
Gkap1 Glb1l3 Gnb3 Got1l1 Gpc5 Gpr153 Gpr156 Grb10 Grhl2 Gtf2ird1 Gtf3c5 Ngb Hacd1 Hacd4 Haus4 Haus8 Hbp1 Hexim2 Hjv Hmgcll1 Hmgcs2 Hoxb6 Hpcal1 Hpse2 Hsd17b2
Ido1 Ifit1 Il17rc Il4 Insl5 Isoc1 Itga10 Itga2b Itgb1bp1 Kcp Kdm5d Klk6 Klkb1 Krt17 Krt18 Lctl Lfng Lgals8 LGALS9B Lgr5 Lhfpl3 Lmcd1 Lmx1b LOC101929469 Lrch1
Lrrc27 Ltc4s Mbip Mcm4 Megf11 Mgat5 Mmp15 Mmp7 Mospd1 Mpzl3 Mrpl19 Mrps25 Msln Musk Mycbpap Naf1 Napepld NAT6 Ncapg Ncf4 Ndufaf1 Nek5 Nhlh2 Nhs Noc3l
Myc Nsun6 Nubp2 Nucb1 Olig3 OR13C8 P2ry13 Pafah1b3 Pde6b Pde8a Pdp2 Peg10 Pgpep1l Pgrmc2 Phospho2 Phox2a Pik3c2a Pla2g10 Plaat1 Plg Plk3 Plpp4 Pmepa1 Pou2af3 Ppp2r2b
Prkab1 Prss46 Ptbp2 Ptchd1 Pudp Rab37 Rab39a Radil Rag2 Rasa2 Rassf2 Rassf6 Rc3h1 Rec8 Rfxank Rhbdf2 Rimklb Riok1 Rpp21 Rpp30 Rps6ka6 Rrad Rsu1 Scpep1 Sema3d
Sfrp2 Sgo2a Spp1 Sh2b2 Sirt4 Skic3 Slc1a6 Slc20a2 Slc22a3 Slc25a25 Slc35d2 Slc61a1 Lat2 Snapc2 Spata18 Spdya Spmap2 Spn Spryd4 Srd5a3 Srms Stx2 Sucnr1 SULT1C3 Susd2
Sync Tapbp Tas2r138 Tas2r146-ps1 TAS2R16 TAS2R60 Tbc1d10c Tbx2 Tbxas1 Tcf21 Tektl1 Polk Tfpi Tgfbr2 Timm23 Tlx2 Tmcc2 Tmem106c TMEM110-MUSTN1 Tmem176a Tmtc3 Tmub1 Tnk1 Tnn Tonsl
Trim39 Trpm1 Tyw3 Ubl4a Ufsp1 Unc5cl Upk3b Vav1 Wee2 Wwp2 Xirp2 Xrra1 Yars2 Zbtb7c Zdhhc19 Zdhhc22 Zfand2a Zfhx4 Zfp462 Zfp521 Zfp526 Zfp598 Zfp618 Zmpste24 ZNF266
